GO term: UFD1-NPL4 complex
Species: Canis lupus familiaris
Database: Gene Ontology annotations
Description: A dimeric protein complex that contains the co-factors for the ATPase VCP/p97 (Cdc48p in budding yeast). In mammals, this complex consists of UFD1L (UFD1) and NPLOC4 (NPL4). In budding yeast, the complex is a dimer of Ufd1p and Npl4p.
Identifier: GO:0036501
Synonyms: Npl4p-Ufd1p complex; Ufd1-Npl4 binary complex; Ufd1-Npl4 cofactor complex; Ufd1/Npl4 complex; UFD1L-NPLOC4 complex
Parent terms: is a protein-containing complex; part of cytoplasm
Aspect: cellular component
Evidence codes: IEA electronic annotation

Genes annotated directly (2):
- UFD1 (ubiquitin recognition factor in ER associated degradation 1): part of, IEA
- NPLOC4 (NPL4 homolog, ubiquitin recognition factor): part of, IEA
